Disease: bile duct carcinoma
Species: Rattus norvegicus
Database: Alliance of Genome Resources disease annotations
Description: A bile duct cancer that has material basis in abnormally proliferating cells derives from epithelial cells.
Identifier: DOID:4897
Parent terms: is a carcinoma; is a bile duct cancer
Child terms with annotated genes: bile duct adenocarcinoma (131)
Evidence codes: IEA electronic annotation

Associated genes (3):
- Dact2 (dishevelled-binding antagonist of beta-catenin 2): implicated via orthology, IEA based on dact2 (Dre)
- Slc7a5 (solute carrier family 7 member 5): marker via orthology, IEA based on SLC7A5 (Hsa)
- Msln (mesothelin): marker via orthology, IEA based on MSLN (Hsa)

Further genes annotated to more specific terms (130):
- Socs3 (suppressor of cytokine signaling 3)
- Try5 (trypsin 5)
- Mir192 (microRNA 192)
- Il6 (interleukin 6)
- Abcc2 (ATP binding cassette subfamily C member 2)
- Slc60a1 (solute carrier family 60 member 1)
- Apc (APC regulator of WNT signaling pathway)
- Bap1 (BRCA1 associated deubiquitinase 1)
- Nr1h4 (nuclear receptor subfamily 1, group H, member 4)
- Ins1 (insulin 1)
- Mgmt (O-6-methylguanine-DNA methyltransferase)
- Muc6 (mucin 6, oligomeric mucus/gel-forming)
- Ins2 (insulin 2)
- Sox2 (SRY-box transcription factor 2)
- Mir494 (microRNA 494)
- Pten (phosphatase and tensin homolog)
- LOC100911252 (peptidyl-prolyl cis-trans isomerase A-like)
- Epo (erythropoietin)
- Xpo1 (exportin 1)
- Muc5ac (mucin 5AC, oligomeric mucus/gel-forming)
- Mmp9 (matrix metallopeptidase 9)
- Nat1 (N-acetyltransferase 1)
- Ugt1a8 (UDP glucuronosyltransferase family 1 member A8)
- Pawr (pro-apoptotic WT1 regulator)
- Pbrm1 (polybromo 1)
- Rassf8 (Ras association domain family member 8)
- Ptgs2 (prostaglandin-endoperoxide synthase 2)
- Notch1 (notch receptor 1)
- Rnf39 (ring finger protein 39)
- Lrp1b (LDL receptor related protein 1B)
- Ezh2 (enhancer of zeste 2 polycomb repressive complex 2 subunit)
- Nos2 (nitric oxide synthase 2)
- Prrg4 (proline rich and Gla domain 4)
- Mir200b (microRNA 200b)
- Braf (B-Raf proto-oncogene, serine/threonine kinase)
- Tep1 (telomerase associated protein 1)
- Il1r2 (interleukin 1 receptor type 2)
- Gstp1 (glutathione S-transferase pi 1)
- Alb (albumin)
- Muc1 (mucin 1, cell surface associated)
- Thbs1 (thrombospondin 1)
- Ncam1 (neural cell adhesion molecule 1)
- Sox17 (SRY-box transcription factor 17)
- Ppial4d (peptidylprolyl isomerase A (cyclophilin A)-like 4D)
- Atg101 (autophagy related 101)
- Fut2 (fucosyltransferase 2)
- Hgf (hepatocyte growth factor)
- Cycs (cytochrome c, somatic)
- Prss3 (serine protease 3)
- Adrb2 (adrenoceptor beta 2)
- Runx1 (RUNX family transcription factor 1)
- Osbpl7 (oxysterol binding protein-like 7)
- Muc16 (mucin 16, cell surface associated)
- Idh1 (isocitrate dehydrogenase (NADP(+)) 1)
- Muc3l1 (mucin 3 like 1)
- Terc (telomerase RNA component)
- Tnc (tenascin C)
- Foxp3 (forkhead box P3)
- Anxa8 (annexin A8)
- Muc3a (mucin 3A, cell surface associated)
- Ugt1a9 (UDP glucuronosyltransferase family 1 member A9)
- Gata6 (GATA binding protein 6)
- Alox5 (arachidonate 5-lipoxygenase)
- Muc5b (mucin 5B, oligomeric mucus/gel-forming)
- Ppp3ca (protein phosphatase 3 catalytic subunit alpha)
- Becn1 (beclin 1)
- Mir155 (microRNA 155)
- Prss2 (protease, serine, 2)
- Rac1 (Rac family small GTPase 1)
- Tgfb1 (transforming growth factor, beta 1)
- Runx3 (RUNX family transcription factor 3)
- Osbp2 (oxysterol binding protein 2)
- Hsp90aa1 (heat shock protein 90 alpha family class A member 1)
- Gstm2 (glutathione S-transferase mu 2)
- Muc2 (mucin 2, oligomeric mucus/gel-forming)
- Prss56 (serine protease 56)
- Anxa2 (annexin A2)
- LOC102554637 (anionic trypsin-2-like)
- Apoa1 (apolipoprotein A1)
- Il4r (interleukin 4 receptor)
- Cycs-ps9 (cytochrome c, somatic, pseudogene 9)
- Kit (KIT proto-oncogene receptor tyrosine kinase)
- Prss2l1 (protease, serine, 2 like 1)
- Slc4a4 (solute carrier family 4 member 4)
- Hsp90ab1 (heat shock protein 90 alpha family class B member 1)
- Tnfaip3 (TNF alpha induced protein 3)
- Kras (KRAS proto-oncogene, GTPase)
- Tgfbr2 (transforming growth factor, beta receptor 2)
- Wnt9a (Wnt family member 9A)
- Panx2 (pannexin 2)
- Met (MET proto-oncogene, receptor tyrosine kinase)
- Mmp2 (matrix metallopeptidase 2)
- Ttr (transthyretin)
- Mthfr (methylenetetrahydrofolate reductase)
- Kmt2c (lysine methyltransferase 2C)
- Mki67 (marker of proliferation Ki-67)
- Pir (pirin)
- Muc4 (mucin 4, cell surface associated)
- Wdhd1 (WD repeat and HMG-box DNA binding protein 1)
- Idh2 (isocitrate dehydrogenase (NADP(+)) 2)
- Ugt1a7c (UDP glucuronosyltransferase 1 family, polypeptide A7C)
- Cdkn2b (cyclin-dependent kinase inhibitor 2B)
- Hdac6 (histone deacetylase 6)
- Asph (aspartate-beta-hydroxylase)
- Fut1 (fucosyltransferase 1)
- Prex2 (phosphatidylinositol-3,4,5-trisphosphate-dependent Rac exchange factor 2)
- Gnas (GNAS complex locus)
- Epor (erythropoietin receptor)
- Ppia (peptidylprolyl isomerase A)
- Fas (Fas cell surface death receptor)
- Smad4 (SMAD family member 4)
- Try10 (trypsin 10)
- Fgf2 (fibroblast growth factor 2)
- Mir21 (microRNA 21)
- Mdm2 (MDM2 proto-oncogene)
- Cdkn2a (cyclin-dependent kinase inhibitor 2A)
- Lcn2 (lipocalin 2)
- Fscn1 (fascin actin-bundling protein 1)
- Mir221 (microRNA 221)
- Nat2 (N-acetyltransferase 2)
- Gstm1 (glutathione S-transferase mu 1)
- Arid1a (AT-rich interaction domain 1A)
- Krt7 (keratin 7)
- Cycsl2 (cytochrome c, somatic like 2)
- Reg1a (regenerating family member 1 alpha)
- Rnf43 (ring finger protein 43)
- Faslg (Fas ligand)
- Nat3 (N-acetyltransferase 3)
- Ogg1 (8-oxoguanine DNA glycosylase)
- Mir152 (microRNA 152)
